Organism: Rattus norvegicus
Source: Gene Ontology annotations
Aspect: molecular function
Evidence codes: IBA biological aspect of ancestor; IEA electronic annotation; ISO sequence orthology

Genes annotated directly (1):
- Sqor: enables, IBA; IEA; ISO

GO term: sulfide:quinone oxidoreductase activity
Catalysis of the reaction: H2S (hydrogen sulfide) + a quinone = S0 (sulfane sulfur) + a hydroquinone.
Identifier: GO:0070224
Synonyms: sulfide-quinone reductase activity; sulphide:quinone oxidoreductase activity
Parent terms: is a oxidoreductase activity, acting on a sulfur group of donors, quinone or similar compound as acceptor
